Phenotype: Nonprogressive cerebellar ataxia
Species: Homo sapiens
Database: Human Phenotype Ontology gene annotations
Identifier: HP:0002470
Parent terms: is a Ataxia

Genes with this phenotype in their diseases (10):
- ABCB7 (ATP binding cassette subfamily B member 7): X-linked sideroblastic anemia with ataxia (OMIM:301310, 11/11)
- ATCAY (ATCAY kinesin light chain interacting caytaxin): Cerebellar ataxia, Cayman type (ORPHA:94122, very frequent)
- ATP2B3 (ATPase plasma membrane Ca2+ transporting 3): X-linked non progressive cerebellar ataxia (ORPHA:314978, very frequent)
- CAMTA1 (calmodulin binding transcription activator 1): Non-progressive cerebellar ataxia with intellectual disability (ORPHA:314647, frequent)
- CWF19L1 (CWF19 like cell cycle control factor 1): Autosomal recessive cerebellar ataxia due to CWF19L1 deficiency (ORPHA:453521, frequent)
- DNAJC19 (DnaJ heat shock protein family (Hsp40) member C19): 3-methylglutaconic aciduria type 5 (OMIM:610198)
- FRMD4A (FERM domain containing 4A): Severe intellectual disability-corpus callosum agenesis-facial dysmorphism-cerebellar ataxia syndrome (ORPHA:466688, frequent)
- ITPR1 (inositol 1,4,5-trisphosphate receptor type 1): spinocerebellar ataxia type 29 (OMIM:117360, 12/12)
- NADK2 (NAD kinase 2, mitochondrial): Progressive encephalopathy with leukodystrophy due to DECR deficiency (ORPHA:431361, frequent)
- POU4F1 (POU class 4 homeobox 1): Non-progressive cerebellar ataxia with intellectual disability (ORPHA:314647, frequent)
